Organism: Homo sapiens
Source: Harmonizome dataset HuGE Navigator Gene-Phenotype Associations
Set type: phenotype
Association: gene-phenotype associations by automated GWAS curation
Measurement: genetic association by text-mining

Genes (335):
ESR1, COL1A2, CD55, CBS, SLC19A1, FAS, NFKBIA, IGF2, FRMD7, TLR1, PDGFB, PON1, CRP, ADH1B, AQP2, PAFAH1B2, FGF1, FABP2, IL10RB, PLG, SERPINB2, BHMT, NOS3, CRH, NAT1,
TLR9, MIF, TFPI, FLT4, MBL1P, IL3RA, VCAN, EDN2, IGF1R, PECAM1, IL2RB, TLR6, HSD17B7, HSPA1B, IRAK1, DEFB1, ELN, FLT1, LYZ, AKAP10, HLA-DQA1, ITGB3, FCAR, EPHX2, BPI,
PGF, ALOX5AP, IL1RAP, VDR, FCN2, APOC3, TLR7, IFNG, CSF3, ACE, APOA1, IL12RB1, CFTR, AR, IGFBP3, TBXAS1, PPARG, MMP1, TLR3, NPR1, IL12RB2, CD14, GJA4, HSPA4, ESR2,
TLR2, EDN1, SCGB1A1, SHMT1, LST1, CXCR1, APOB, PTGS1, IL2, OXTR, NOS1, HLA-G, IL9, COL4A4, POMC, GJB2, LEP, MMP10, COL5A1, TLR5, MT-ND1, CSF1, PROS1, SOD1, COMT,
RLN1, MGP, HSPA1L, IL1A, PON2, TIMP1, SLC6A4, HSPG2, TCN2, REN, COL1A1, MMP3, FADS2, MMP15, TREM1, PTGFR, F2, IL12A, TIMP2, IL1R1, SCNN1A, MMP2, FCGR2A, MTHFR, NOD2,
COL4A3, RAN, FSHR, MMP19, PTGER2, LOXL1, UGT1A1, HLA-E, IL18, CRHBP, GSTP1, ANG, IL5, PPARA, MT-ND2, TIMP4, MMP12, MMP14, F7, CRHR2, COL4A2, IL15, LTA, SFTPC, F13B,
FASLG, FCGR3A, GSTT2B, CTLA4, TLR8, PDGFC, ANGPT1, DHFR, APOE, CAT, COL4A6, FGB, THBS1, OXT, FGF2, HSPA6, SOD2, PLAUR, IL4, LPA, SELP, ADH1C, VEGFB, KIR3DL2, PLA2G4A,
TSHR, ICAM1, SFTPD, PGRMC2, MTRR, CCL3, HPGD, PTGER3, PIGF, KDR, AGTR1, MMP8, IFNGR2, IL3, IL12B, CR1, IL10RA, FGF4, PTCRA, IL2RG, FCGR2B, TLR4, CCL2, THPO, TIRAP,
HTR2A, FADS1, GNB3, NFKB2, MBL2, TNFRSF6B, PTGES2, TRAF2, IL10, PTPN22, PTGER4, FN1, SOD3, CCR2, TAP1, HSPA1A, IFNGR1, NPY, FCN3, TNF, MMP9, CYP1A1, IL2RA, PGR, TNR,
PTGER1, TIMP3, F13A1, HSPA14, PTGES3, PLAU, SPARC, DEFA5, RLN3, CSF2, CYP19A1, NFKBIB, VWF, EPHX1, GP1BA, F3, KCNN3, HSD11B1, IGF2R, SELENOS, LPL, CCL8, NFKB1, PWAR1, CXCL8,
FCGR3B, SERPINC1, MTHFD1, IL18BP, SERPINE1, CETP, TGFB1, COL4A5, SLC23A1, KL, SLC23A2, F12, IRS1, MMP11, CYP2C9, PTGDR, ADD1, NFKBIE, PAFAH1B1, MMP17, MMP13, DLAT, IL6R, CRHR1, IL5RA,
SERPINH1, IGF1, COL4A1, AGT, IL13RA2, RLN2, LNPEP, IL9R, MMP16, VEGFC, CBY1, MT-ND3, VEGFA, ANGPT2, COL3A1, ADRB2, F10, ALOX5, SELE, IL6, NOS2, C4BPA, CYP2C8, MMP7, PLAT,
SFTPA1, TNFRSF1A, GSTM1, CFH, CPS1, NPPA, IL1RAPL1, IL13, IL1R2, GSTT2, PRKCA, GSTT1, F2R, CYP2D6, PTGS2, PGRMC1, CR2, THBD, VEGFD, THBS4, PROC, CXCR2, LTF, IL1B, IL1RN,
COL5A2, NAT2, IL4R, NR3C1, TNFRSF1B, F5, PTGES, PLA2G4C, LIPC, MTR

Gene list: Premature Birth
The birth of a baby of less than 37 weeks of gestational age. (Human Phenotype Ontology, HP_0001622)
